Disease: 17-beta hydroxysteroid dehydrogenase 3 deficiency
Species: Homo sapiens
Database: Rat Genome Database disease ontology annotations
Description: A pseudohermaphroditism characterized by undermasculinization in males including hypoplastic-to-normal internal genitalia with female external genitalia and the absence of a prostate, impaired testicular synthesis of testosterone resulting in insufficient formation of dihydrotestosterone during fetal development and resulting in pseudohermaphroditism in males that has material basis in homozygous or compound heterozygous mutation of the HSD17B3 gene on chromosome 9q22.
Identifier: DOID:0112248
Synonyms: 17-alpha ketosteroid reductase deficiency of testis; 17-beta-hydroxysteroid dehydrogenase deficiency; 17-Beta Hydroxysteroid Dehydrogenase III Deficiency; 17-Hydroxysteroid Dehydrogenase Deficiency; 17-ketoreductase deficiency; 17-ketosteroidreductase deficiency
Parent terms: is a autosomal recessive disease; is a gynecomastia; is a steroid inherited metabolic disorder; is a pseudohermaphroditism; is a 46, XY Disorders of Sex Development
Child terms with annotated genes: D-bifunctional protein deficiency (2)
Evidence codes: EXP inferred from experiment; IAGP association of genotype and phenotype; ISS sequence or structural similarity

Genes annotated directly (1):
- HSD17B3 (hydroxysteroid 17-beta dehydrogenase 3): EXP from CTD PMID:25526675; IAGP from OMIM; ISS from MouseDO

Further genes annotated to more specific terms (2):
GLB1, HSD17B4
